# actin-based cell projection

Organism: Xenopus tropicalis
Source: Gene Ontology annotations
Aspect: cellular component
Evidence codes: IBA biological aspect of ancestor

A cell projection supported by an assembly of actin filaments, and which lacks microtubules.

Genes annotated directly (3):
- abi1 (abl interactor 1): is active in, IBA
- abi3 (ABI family member 3): is active in, IBA
- abi2 (abl-interactor 2): is active in, IBA

Further genes annotated to more specific terms (91):
- abitram (actin binding transcription modulator)
- acta1 (actin, alpha 1, skeletal muscle)
- acta2 (actin alpha 2, smooth muscle)
- actc1 (actin, alpha, cardiac muscle 1)
- adgrv1 (adhesion G protein-coupled receptor V1)
- afap1l1 (actin filament associated protein 1 like 1)
- amotl2 (angiomotin like 2)
- anks4b (ankyrin repeat and sterile alpha motif domain containing 4B)
- antxr1 (ANTXR cell adhesion molecule 1)
- antxrl (ANTXR like)
- arf6 (ADP-ribosylation factor 6)
- arf6.2 (ADP-ribosylation factor 6)
- asap1 (ArfGAP with SH3 domain, ankyrin repeat and PH domain 1)
- atp8b1 (ATPase phospholipid transporting 8B1)
- baiap2 (BAI1-associated protein 2)
- bin2 (bridging integrator 2)
- calml4 (calmodulin like 4)
- cd302 (CD302 molecule)
- cd44 (CD44 molecule (IN blood group))
- cdhr2 (cadherin related family member 2)
- cib2 (calcium and integrin binding family member 2)
- cttn (cortactin)
- dbnl (drebrin like)
- dnm1 (dynamin 1)
- dnm2 (dynamin 2)
- enah (ENAH, actin regulator)
- eps8 (epidermal growth factor receptor pathway substrate 8)
- ermn (ermin)
- espn (espin)
- ezr (ezrin)
- farp1 (FERM, ARH/RhoGEF and pleckstrin domain protein 1)
- fchsd2 (FCH and double SH3 domains 2)
- fmr1 (fragile X messenger ribonucleoprotein 1)
- fscn1 (fascin actin-bundling protein 1)
- fscn2 (fascin actin-bundling protein 2, retinal)
- gap43 (growth associated protein 43)
- grxcr2 (glutaredoxin, cysteine rich 2)
- inppl1a (inositol polyphosphate phosphatase-like 1a)
- kitlg (KIT ligand)
- LOC100145115 (uncharacterized LOC100145115)
- LOC100485014 (merlin)
- LOC100485322 (brain-specific angiogenesis inhibitor 1-associated protein 2)
- LOC101733172 (unconventional myosin-Ig)
- MGC75582 (MGC75582, possible similarity to act2)
- morn4 (MORN repeat containing 4)
- msn (moesin)
- mtm1 (myotubularin 1)
- mtmr1 (myotubularin related protein 1)
- mtmr2 (myotubularin related protein 2)
- myo10 (myosin 10)
- myo1a (myosin IA)
- myo1c (myosin IC)
- myo1d (myosin ID)
- myo1e (myosin IE, gene 1)
- myo1e.2 (myosin IE, gene 2)
- myo1f (myosin IF)
- myo1h (myosin IH)
- myo3a (myosin IIIA)
- myo3b (myosin 3b)
- myo6 (myosin VI)
- myo7a (myosin 7a)
- nf2 (NF2, moesin-ezrin-radixin like (MERLIN) tumor suppressor)
- ngdn (neuroguidin)
- nherf1 (NHERF family PDZ scaffold protein 1)
- osbpl3 (oxysterol binding protein like 3)
- palld (palladin, cytoskeletal associated protein)
- palm (paralemmin)
- pcdh15 (protocadherin-related 15)
- pdzd7 (PDZ domain containing 7)
- podxl (podocalyxin like)
- prom1 (prominin 1)
- prom2 (prominin 2)
- prom3 (prominin 3)
- rdx (radixin)
- ripor2 (RHO family interacting cell polarization regulator 2)
- scin (scinderin)
- sh3gl1 (SH3-domain GRB2-like 1)
- sh3pxd2a (SH3 and PX domains 2A)
- sh3pxd2b (SH3 and PX domains 2B)
- shtn1 (shootin 1)
- slc7a11 (solute carrier family 7 member 11)
- stard10 (StAR related lipid transfer domain containing 10)
- strc (stereocilin)
- tenm2 (teneurin transmembrane protein 2)
- tspear (thrombospondin-type laminin G domain and EAR repeats)
- ush1c (USH1 protein network component harmonin)
- ush2a (usherin)
- vasp (vasodilator stimulated phosphoprotein)
- vcl (vinculin)
- vil1 (villin 1)
- whrn (whirlin)

Identifier: GO:0098858
Parent terms: is a plasma membrane bounded cell projection; part of actin cytoskeleton
Child terms with annotated genes: podosome (14); microvillus (29); filopodium (45); stereocilium (20)
